renal Wilms' tumor
Homo sapiens, Rat Genome Database disease ontology annotations

Identifier: DOID:5176
Synonyms: kidney Wilms tumor; nonanaplastic renal Wilm's tumor; nonanaplastic renal Wilm's tumour; nonanaplastic renal Wilms tumor; renal Wilms' tumour
Parent terms: is a nephroblastoma
Evidence codes: HEP high-throughput expression pattern; IDA direct assay; IMP mutant phenotype

Genes annotated directly (11):
- BMI1 (BMI1 proto-oncogene, polycomb ring finger): IMP PMID:18467665
- EZH2 (enhancer of zeste 2 polycomb repressive complex 2 subunit): IMP PMID:18467665
- GPC3 (glypican 3): disease progression, HEP PMID:25366870
- H19 (H19 imprinted maternally expressed transcript): IDA PMID:11431321
- PAX2 (paired box 2): IMP PMID:18467665
- SALL1 (spalt like transcription factor 1): IMP PMID:18467665
- SIX2 (SIX homeobox 2): IMP PMID:18467665
- SUZ12 (SUZ12 polycomb repressive complex 2 subunit): IMP PMID:18467665
- TEK (TEK receptor tyrosine kinase): IMP PMID:18467665
- VEGFA (vascular endothelial growth factor A): IMP PMID:18467665
- WT1 (WT1 transcription factor): IMP PMID:18467665
